cytolysis
Macaca mulatta, Gene Ontology annotations

The rupture of cell membranes and the loss of cytoplasm.

Identifier: GO:0019835
Parent terms: is a cellular process
Child terms with annotated genes: cytolysis in another organism (1)
Aspect: biological process
Evidence codes: IBA biological aspect of ancestor; IEA electronic annotation

Genes annotated directly (1):
- NINJ1 (ninjurin 1): involved in, IBA; IEA

Genes annotated directly: involved in, IEA (4):
- LOC693706 (lysozyme-like protein 1)
- LOC698176 (lysozyme-like protein 1)
- LYZ (lysozyme)
- LYZL6 (lysozyme like 6)

Further genes annotated to more specific terms (1):
RNASE7
